# LINC01413

Organism: Homo sapiens
Source: Enrichr library lncHUB lncRNA Co-Expression
Set type: genes whose expression correlates most with the named gene across public RNA-seq samples
Resource: https://amp.pharm.mssm.edu/lnchub/

Genes (100):
- WDR62 (WD repeat domain 62)
- HEPACAM2 (HEPACAM family member 2)
- GALNT8 (polypeptide N-acetylgalactosaminyltransferase 8)
- OOEP (oocyte expressed protein)
- POU5F1B (POU class 5 homeobox 1B)
- REDIC1 (regulator of DNA class I crossover intermediates 1)
- NOP2 (NOP2 nucleolar protein)
- ERCC6L (ERCC excision repair 6 like DNA helicase)
- CAPN9 (calpain 9)
- RBMXL2 (RBMX like 2)
- MIS18A (MIS18 kinetochore protein A)
- SBK1 (SH3 domain binding kinase 1)
- MNX1 (motor neuron and pancreas homeobox 1)
- WDHD1 (WD repeat and HMG-box DNA binding protein 1)
- ST6GALNAC1 (ST6 N-acetylgalactosaminide alpha-2,6-sialyltransferase 1)
- CIMIP2C (ciliary microtubule inner protein 2C)
- GMDS (GDP-mannose 4,6-dehydratase)
- ZBTB39 (zinc finger and BTB domain containing 39)
- LRRIQ4 (leucine rich repeats and IQ motif containing 4)
- SPSB2 (splA/ryanodine receptor domain and SOCS box containing 2)
- CRACR2A (calcium release activated channel regulator 2A)
- KHDC3L (KH domain containing 3 like, subcortical maternal complex member)
- ZAN (zonadhesin)
- FAM177B (family with sequence similarity 177 member B)
- MKRN1 (makorin ring finger protein 1)
- ADIPOR2 (adiponectin receptor 2)
- CPEB1 (cytoplasmic polyadenylation element binding protein 1)
- MAST2 (microtubule associated serine/threonine kinase 2)
- RNF17 (ring finger protein 17)
- L1TD1 (LINE1 type transposase domain containing 1)
- PIWIL2 (piwi like RNA-mediated gene silencing 2)
- FFAR4 (free fatty acid receptor 4)
- COL16A1 (collagen type XVI alpha 1 chain)
- TKTL1 (transketolase like 1)
- CLCA1 (chloride channel accessory 1)
- DPPA5 (developmental pluripotency associated 5)
- TBPL2 (TATA-box binding protein like 2)
- SOCS4 (suppressor of cytokine signaling 4)
- DMRTB1 (DMRT like family B with proline rich C-terminal 1)
- RAB15 (RAB15, member RAS oncogene family)
- MUC2 (mucin 2, oligomeric mucus/gel-forming)
- DYRK4 (dual specificity tyrosine phosphorylation regulated kinase 4)
- REG4 (regenerating family member 4)
- SMIM33 (small integral membrane protein 33)
- TPSG1 (tryptase gamma 1)
- NR6A1 (nuclear receptor subfamily 6 group A member 1)
- CBFA2T2 (CBFA2/RUNX1 partner transcriptional co-repressor 2)
- ERVW-1 (endogenous retrovirus group W member 1, envelope)
- UBAP2 (ubiquitin associated protein 2)
- SPINK4 (serine peptidase inhibitor Kazal type 4)
- C19orf85 (chromosome 19 open reading frame 85)
- DLG3 (discs large MAGUK scaffold protein 3)
- FCGBP (Fc gamma binding protein)
- EIF3C (eukaryotic translation initiation factor 3 subunit C)
- POU5F1 (POU class 5 homeobox 1)
- HIC2 (HIC ZBTB transcriptional repressor 2)
- CYP2R1 (cytochrome P450 family 2 subfamily R member 1)
- FFAR2 (free fatty acid receptor 2)
- USP6 (ubiquitin specific peptidase 6)
- DDX43 (DEAD-box helicase 43)
- GTF3C1 (general transcription factor IIIC subunit 1)
- LRRC66 (leucine rich repeat containing 66)
- CHST5 (carbohydrate sulfotransferase 5)
- PIF1 (PIF1 5'-to-3' DNA helicase)
- NLRP9 (NLR family pyrin domain containing 9)
- HDGFL1 (HDGF like 1)
- SFI1 (SFI1 centrin binding protein)
- ZNF729 (zinc finger protein 729)
- ARL9 (ARF like GTPase 9)
- GRIP2 (glutamate receptor interacting protein 2)
- CCDC77 (coiled-coil domain containing 77)
- PRSS41 (serine protease 41)
- AKAP3 (A-kinase anchoring protein 3)
- FAM3D (FAM3 metabolism regulating signaling molecule D)
- SPATA22 (spermatogenesis associated 22)
- CCL24 (C-C motif chemokine ligand 24)
- REP15 (RAB15 effector protein)
- MYBL2 (MYB proto-oncogene like 2)
- ZNF705D (zinc finger protein 705D)
- ATOH1 (atonal bHLH transcription factor 1)
- NEURL1 (neuralized E3 ubiquitin protein ligase 1)
- TMEM202 (transmembrane protein 202)
- TAF5 (TATA-box binding protein associated factor 5)
- ADAD1 (adenosine deaminase domain containing 1)
- RPL10L (ribosomal protein L10 like)
- FRAT2 (FRAT regulator of Wnt signaling pathway 2)
- RAD51 (RAD51 recombinase)
- XPO6 (exportin 6)
- KIF19 (kinesin family member 19)
- SCNN1A (sodium channel epithelial 1 subunit alpha)
- STK31 (serine/threonine kinase 31)
- CREB3L1 (cAMP responsive element binding protein 3 like 1)
- APOBEC1 (apolipoprotein B mRNA editing enzyme catalytic subunit 1)
- RCC2 (regulator of chromosome condensation 2)
- TCL1B (TCL1 family AKT coactivator B)
- SPATA31A3 (SPATA31 subfamily A member 3)
- BEND3 (BEN domain containing 3)
- DDX4 (DEAD-box helicase 4)
- ZNF490 (zinc finger protein 490)
- B3GNT6 (UDP-GlcNAc:betaGal beta-1,3-N-acetylglucosaminyltransferase 6)
